# nhr-49 (NR LBD domain-containing protein;Nuclear hormone receptor family member nhr-49) (part 3 of 3)

Organism: Caenorhabditis elegans
Source: TF2DNA, genes with a predicted binding site upstream

Predicted targets, continued:
Y47H10A.5 K08D10.11 Y66D12A.11 C55B6.1 R11G1.2 T28F4.4 Y19D10A.11 clec-5 lsm-6 F41D3.9 21ur-14652 lpd-6 F38E11.6 C04C3.14 sams-4 F37B4.14 cal-4 ZC190.10 dyf-2 cest-7 ZK863.8 nspg-3 lgmn-1 T21C9.9 F01D5.3
F56H6.4 F19B6.3 T25B2.1 Y75B12B.13 C37E2.3 F13D12.3 cdc-25.3 prx-6 unc-103 scav-4 srh-247 F59A1.16 lntl-1 T26E4.3 csn-2 comt-3 snr-1 Y47D7A.7 cep-1 hog-1 abhd-14 C31H5.5 Y38E10A.8 gos-28 scrm-1
oac-19 sru-9 cyp-31A2 C03G6.17 srh-214 clx-1 gna-2 maco-1 K08F9.1 sro-1 pcs-1 W03B1.5 D1086.9 lin-15A ssq-4 npr-8 Y39A3CL.3 tln-1 srd-56 C01G10.15 H04D03.4 gur-4 nspg-14 F53C3.7 C34F11.1
F55G1.15 H08J19.1 nspe-5 col-178 vem-1 R09D1.12 Y68A4A.10 C33E10.10 C32H11.4 F56B3.3 ZC239.3 C38C3.7 fmo-5 F57G4.10 gmeb-3 C56A3.5 hhat-1 elt-1 B0564.2 W04A4.2 sec-8 irg-1 T25E12.16 fbxa-159 Y65B4BL.1
F40G9.6 elf-1 sri-43 ZC404.7 rpn-6.1 C47E12.13 C12D8.13 F22E5.12 decr-1.2 Y67H2A.2 F39H12.1 hlh-12 kqt-2 clec-207 F16H6.7 gst-33 mfsd-8.1 arl-6 R53.5 Y50D4C.5 srw-108 Y38F1A.4 C03A3.2 msrp-4 nfyb-1
R04A9.6 C16C8.10 clp-3 nas-38 C05C8.1 ugt-45 far-3 Y71A12B.10 mdss-1 F22G12.4 F40F8.4 F02C12.2 dyf-11 C35A11.3 F57G8.7 smgl-2 F18A12.7 glf-1 F22H10.1 pal-1 C47E12.9 T10G3.1 T27A8.4 rad-54.L2 alh-3
D1081.3 adah-1 W09H1.4 F28H7.3 inx-22 F59B2.12 F53B1.9 srd-41 F13G3.12 nhr-40 dars-2 T08G5.9 clec-240 tufm-2 srg-51 gtbp-1 cutl-23 F36A4.3 sru-3 sri-66 F28B1.5 pepm-1 F26C11.1 odr-7 nos-1
F23D12.2 hlh-31 ssp-32 cest-9.1 K04H8.2 gei-3 K09C6.10 K08A2.2 F22B8.7 Y54G9A.9 ekl-6 dnc-4 M04D8.7 Y50D4A.5 clk-1 hlh-27 nhr-219 Y57G11C.33 gbf-1 F59A6.10 elt-7 prx-19 Y116A8C.465 F20E11.18 R10A10.1
ZC262.2 lido-18 tag-4 nprl-3 srh-252 hpo-26 atx-3 T20D4.4 nlp-71 gpcp-1 srv-9 Y38E10A.14 nova-1 ntl-2.1 degt-1 asm-1 T03G6.3 str-233 ZK994.6 W03G9.5 Y45F10D.2 ptp-4A2 ZK1307.7 pph-1 W08A12.2
oma-2 Y53C10A.10 C46F2.1 F42H10.6 F25E2.2 cut-3 F53F8.3 T22F3.11 F41H10.4 clec-37 sdhd-1 nas-30 ZC412.8 sra-1 tebp-2 parp-2 sri-5 W09D10.4 prx-14 cec-6 dhhc-4 clec-51 F52E1.2 T05F1.13 pssy-2
M176.10 sbds-1 W08F4.13 nhr-278 chil-4 C50E3.13 moc-5 C41C4.9 pak-1 C05D12.1 srd-50 msi-1 R01H2.1 R12B2.7 sto-5 F54E7.9 plk-1 nlp-32 T08E11.1 F16G10.6 AH10.2 lbp-7 rig-1 T26C5.3 Y8A9A.4
pqn-92 Y105C5A.1273 ptr-18 ZK813.6 K05F1.6 egg-1 Y71H2AM.12 asic-2 K05B2.2 F16H6.3 gtnt-30 nspa-7 rpm-1 Y32F6A.4 col-158 sand-1 F38B6.2 tbx-36 srx-17 chil-19 srh-265 alg-2 nhr-142 C17G1.5 ttx-1
C05A2.4 col-95 nhr-56 pals-29 clec-147 pac-1 Y102E9.6 F13H8.1 F47E1.2 clec-215 F15D3.4 scl-19 T25D1.1 srj-14 col-182 ZC334.7 cyp-44A1 Y43F8B.19 Y49F6C.8 C04H5.7 ZK1321.1 R10E4.7 H08M01.1 ensa-1 abi-1
hpo-12 Y53G8AR.1 Y9C2UA.1 pgm-3 ugt-41 cgr-1 F55D12.6 eif-2Bepsilon vps-54 idpp-15 swt-7 srab-16 twk-28 F52E10.4 got-2.2 D2085.7 clec-146 Y40C7B.1 F46B6.6 F16G10.8 T19D12.5 gop-3 Y81B9A.3 abhd-5.1 nbs-1
ZK899.6 irld-66 T07H3.10 dmsr-7 abu-9 ZC190.2 catp-7 mip-2 F39D8.3 R05G6.9 ostd-1 Y23H5B.7 Y95D11A.1 ttn-1 trpp-1 C45G9.14 Y32G9B.1 C10B5.1 tut-2 sri-53 C05D11.1 C24A11.1 R155.3 zig-9 F02D10.2
R10E4.11 C38C10.3 C48B4.6 his-8 cup-4 ssp-36 gopc-1 T13F3.4 clec-44 T10D4.6 nsph-3.2 F26D2.14 klf-1 unc-122 T24H10.5 cest-12 sru-39 F45E6.1 Y116A8C.20 F48G7.10 nep-15 fbxc-18 Y43D4A.3 fat-7 D1007.4
W03C9.6 W03D8.3 W01G7.4 cysl-2 zfyv-19 nhr-280 ZK783.5 eef-1G aass-1 elpc-3 gcy-2 dhc-4 tag-321 gnrr-7 gcy-3 cct-8 C01B10.7 nhr-114 F49H6.15 F43E2.9 pept-1 Y71G12B.28 nlp-119 W05H5.2 trmt-10A
sop-3 B0281.1 srh-56 irld-26 F25E5.1 ifp-1 C35D10.1 pud-1.1 C15H11.13 T24B8.7 nhr-216 gtnt-37 F41H10.5 C56G7.2 srt-20 cah-5 nlp-88 Y19D10A.16 acs-3 spi-1 AH10.3 Y75B8A.34 W04H10.2 try-9 nlp-12
C27B7.9 tbc-14 C45B11.6 tmem-135 gcc-2 C01B9.1 nssp-15 catp-5 T20B12.5 F21C10.7 him-19 ivd-1 Y71G12B.31 fbxa-43 R07E4.3 C16D2.3 ZK973.9 K09E9.3 F56A4.10 perm-3 Y45F10A.7 fog-3 srt-73 F43C11.7 F54D10.9
soc-2 srh-87 gop-1 C17C3.1 mop-25.3 F13A7.1 clec-77 ilys-6 yop-1 fbxa-5 C50F2.1 atg-18 mltn-1 C18G1.8 Y81B9A.4 srt-11 srsx-40 ddr-1 his-46 Y53C12A.7 pugs-7 nssp-74 pgp-11 cht-1 ins-5
F33E2.4 pde-5 C35E7.6 F58B4.5 Y69A2AR.12 math-20 srxa-4 F33D11.2 spk-1 M02B1.3 F31F4.11 srw-136 tmem-258 T07H3.8 T13C2.2 tag-120 C38C3.6 arl-13 nhr-273 Y113G7A.16 rpl-39 Y43F8B.3 dlst-1 C28D4.10 Y94H6A.2
F35C8.9 C50E10.2 arrd-18 K08E3.2 ech-7 mrps-9 clec-88 nmy-1 T05F1.2 nrf-6 R12C12.6 tasp-1 pals-5 pud-2.2 atrn-1 gale-1 nlp-68 ZK218.11 iglr-3 ncx-7 C33B4.2 C24D10.9 nstp-4 AH9.6 zipt-2.3
F40G12.7 fbxb-80 F27E5.8 fipr-4 F38H4.6 Y17G9A.3 spp-16 srh-218 srb-15 C07G3.8 parg-1 Y95B8A.4 T25B9.1 cyp-14A4 C38C5.1 vha-8 C26E1.2 lsy-2 fbxb-17 str-109 F56A4.3 let-526 sulp-8 H41C03.1 praf-3
vps-18 Y54G9A.5 K03H6.4 bath-39 K08E7.6 cle-1 aakg-1 Y48G1C.7 cyp-35D1 C41A3.2 C29F7.1 ensh-1 T03E6.2 ugt-66 hda-1 Y57A10C.10 F55A4.4 C35D10.3 clh-4 T25G3.3 R05A10.5 cyp-33C5 F20B6.7 glb-19 zzz-1
srd-27 C31H1.5 C06A1.7 F56F11.1 cyn-12 pph-4.2 F14F9.5 Y34B4A.4 W09B7.1 F40F8.11 C06E1.1 F57B9.1 srz-54 nssp-82 col-73 F22E12.1 K04C2.2 sam-4 clec-80 efsc-1 F17C8.9 fkb-4 nssp-87 mbk-2 Y37E11AL.5
ZC404.16 C01H6.8 ufd-1 Y59A8B.8 btb-5 cft-1 F49E8.7 T20D4.8 K08F4.12 W08G11.5 Y111B2A.12 F18A12.2 C45B2.8 F26D2.13 D2030.12 C33G3.6 T19D12.10 kcnl-3 C15F1.5 F20G2.5 C50B8.5 C39B10.1 grd-2 C01B10.44 fbxb-45
sdz-11 vti-1 srbc-37 T08G5.8 F55F8.8 K04G2.10 vps-11 cyn-8 F48C1.11 R05A10.8 T12D8.9 F02H6.3 C09E7.7 B0280.17 C49G7.1 W05E10.2 cyp-13A12 C54G10.1 pqm-1 C30E1.2 pus-1 W09B7.3 C49C3.21 F57G9.3 Y70C5A.3
K09E2.1 dnj-17 lys-4 mrpl-17 egl-23 Y54E2A.5 F16H6.10 D1054.19 myrf-2 irld-10 metl-13 tbca-1 clec-53 C55B6.4 F58H1.5 frpr-8 C35D10.17 spex-2 Y60A3A.25 F16F9.3 C17E4.10 math-43 srd-44 EEED8.14 sod-5
dylt-3 end-3 hpl-2 odr-8 srh-131 F20B6.1 cest-33 T06H11.2 str-25 clec-100 Y105C5B.9 srh-167 spp-13 ZC132.3 Y116A8C.10 Y47G6A.5 oops-1 kin-2 pgp-10 W01A8.8 hex-1 C44B12.3 Y41E3.6 mrpl-10 T27E9.6
C14C6.2 M70.3 jnk-1 vps-34 mog-4 ZK938.10 str-171 nanp-1 ddl-1 srh-130 chil-7 C17B7.3 lir-2 T26C11.4 Y47D7A.2 Y54E10A.13 B0507.7 pgal-1 ZK822.10 sod-3 C54C8.12 F37F2.2 sri-45 trim-21 str-244
C04E12.4 phat-4 T10H4.13 gsp-1 ZK1240.9 txbp-3 C44C1.1 C56A3.4 kin-4 F31A3.3 glb-13 F26A1.14 srsx-24 H20J04.7 mut-15 C37C3.9 fic-1 dop-5 kin-9 C40H1.8 M117.3 dpr-1 ptp-1 C50F2.4 ugt-11
srt-27 Y50D7A.13 fubl-4 ceh-33 F47E1.5 gtnt-7 ugt-67 mdt-31 ceh-88 nhr-31 Y39G10AR.32 Y51B9A.6 ZC190.4 nhr-207 F10E7.6 glct-5 C04E12.10 ZC239.22 fdgt-2 T23G11.1 srbc-27 mcm-6 D2062.4 gpa-12 C03A7.13
F55C9.6 T28A11.2 Y116A8C.27 ptr-2 C01F1.6 F35G12.12 mel-32 C16E9.2 W03D8.11 ech-6 arrd-19 T04D3.5 aqp-11 F46C8.1 ast-1 myo-6 lgc-47 fcp-1 hsp-16.21 T27F6.7 pals-32 C26B2.5 F02H6.71 cls-1 W04H10.5
Y43H11AL.1 bir-2 unc-101 R02E4.1 F46B6.10 Y40A1A.2 H42K12.3 F58A3.3 vha-15 xpb-1 F55B12.2 pals-25 K09E4.4 srz-103 daf-22 acr-20 C25E10.12 srsx-6 mrpl-22 Y54F10BM.9 chil-10 Y55F3BL.4 F54E12.2 pah-1 Y43F8B.29
C36F7.5 idpc-2 T05H4.3 btb-9 M04C9.4 C06E4.2 capg-1 Y43F8B.18 C14C10.1 F27B3.8 alfa-1 nssp-25 catp-6 Y57G11C.51 Y81G3A.2 F53E4.2 let-2 let-756 F08F3.4 hlh-3 puf-9 ugt-14 twk-13 C55A1.11 ugt-50
C35A5.3 R01B10.3 pyc-1 clec-251 daz-1 col-45 Y62H9A.4 dcn-1 acs-7 pqn-24 znf-706 C37E2.2 C29G2.6 C09B8.4 clec-188 srw-124 D1086.3 F44E5.15 srt-17 clc-33 ZK177.11 Y37A1A.4 rbm-22 tag-115 C33H5.1
szy-20 oac-35 col-115 F13C5.1 qdpr-1 flp-17 nhr-103 W03G9.9 C01G5.3 spe-4 C17E4.19 mrpl-16 Y51H7C.1 Y92H12BL.5 K01F9.2 T25F10.3 fbxb-34 acp-1 T23B7.2 mig-15 F10C1.8 cept-2 T06G6.6 C47E12.14 Y73B3A.1
Y75B7AR.1 C53B7.6 F59B2.15 slrp-1 inpp-1 srh-192 grif-1 gst-21 Y106G6H.1 Y7A5A.7 Y55B1AR.3 pudl-2 vwa-8 C09E7.8 K01A12.3 Y82E9BL.12 T26G10.8 Y54G11A.2 ldb-1 slc-17.9 T07A9.12 Y49E10.16 Y51H7C.8 gst-26 din-1
srlf-13 cnc-6 spp-12 npr-7 AH9.1 aex-4 F45C12.9 B0302.4 C35A5.11 unc-77 F11A5.9 C39F7.1 fbxb-29 F28C6.8 srg-53 Y46H3D.1 C17E7.12 C10G8.4 degl-1 zig-12 K03D3.2 trpp-12 comt-2 Y105E8A.21 fbxb-69
gcsh-2 fil-1 K02F6.6 ser-6 C33D9.8 srh-31 F46C8.8 exos-1 his-21 Y48G8AL.13 sra-23 irk-3 pola-1 zig-1 clec-151 F23D12.11 cutl-7 Y38F1A.8 del-4 blos-2 gyg-2 sqr-1 K05F6.12 C24H11.5 jmjd-3.2
nlp-31 apm-1 Y79H2A.4 hach-1 srx-77 moa-2 Y71A12B.8 C32B5.6 R08C7.1 F17H10.4 hpo-2 K09G1.3 F15H10.8 W02H5.5 mec-7 egg-4 clec-39 fbxb-28 sedl-1 K09H11.9 F37C12.18 gex-3 Y75D11A.2 nas-39 rabr-4
phat-1 K10H10.5 T13C2.3 C14F11.7 sptf-1 pals-40 hrg-13 del-6 bub-1 clec-180 F23D12.10 D2007.1 ZK1127.13 K10C9.1 nlp-29 mei-2 C50F4.16 T08G11.3 str-188 F26F2.10 rbc-1 F09E5.11 F10E9.3 srt-25 W05B2.7
cyp-34A10 Y32B12B.1 mog-2 nhr-133 C09F12.2 gst-18 oct-1 ddo-2 srh-284 daf-10 gldi-10 E02H4.7 srz-62 C18D11.6 F53B6.4 scav-1 rhy-1 dhs-22 F07A11.5 pqn-10 K09D9.3 C04B4.5 pes-9 arrd-28 pud-1.2
hsp-12.3 K02C4.2 B0393.9 hat-1 F41C3.1 ZC155.4 kvs-1 ptr-12 F41G3.6 W05H7.2 srxa-5 srg-58 thum-3 Y43F8B.28 spig-17 dsc-1 dkc-1 C08F8.15 C01C4.3 nhr-288 nlp-7 ZK945.6 T28C6.7 ser-4 flr-1
K06B4.3 pcyt-2.1 scl-27 sre-42 slfl-3 srh-268 Y43F8C.23 tyr-6 F38A6.5 Y49F6B.8 F53G2.2 cest-16 F39H11.1 tag-325 cld-1 ZC328.5 Y39B6A.69 srh-298 T14F9.2 spe-11 col-79 F13H8.8 anr-11 srx-6 pals-23
ntp-1 srw-23 mca-1 mff-2 glb-34 F18A1.1 M03C11.9 Y105C5A.1268 Y54F10BM.12 W04D2.4 lron-3 rgs-10 best-14 ZC317.2 sre-13 F35G2.3 str-88 exc-5 Y49A10A.2 snf-2 slc-17.5 clc-3 twk-34 clh-3 F10D11.4
srg-55 C09D4.4 mdmh-35 K10F12.7 C05C9.3 VC5.1 Y75B8A.10 M28.4 ZK666.1 frpr-21 Y70C5B.2 sri-28 K04G11.1 F19B10.10 ugt-13 lgc-24 str-86 prp-38 rrf-1 T09A5.15 C56E6.7 pigw-1 F26G1.2 C40A11.8 H10D18.1
W03D8.5 R13D11.11 Y47G6A.25 gst-28 B0250.5 hlh-19 W03F9.11 C10C6.3 nas-33 cfh-1 Y45F10D.6 grd-10 F54F11.1 F35F10.7 Y39B6A.27 B0238.9 C49C3.10 K09E2.3 max-1 skpo-3 str-19 dbd-15 him-8 F48C1.8 twk-10
set-27 tat-6 M04D8.8 F45D11.5 tig-2 C36B1.14 Y67A10A.2 F14D2.7 R03D7.15 srw-103 lbp-2 F58E1.13 str-33 dpf-6 T19B10.2 sri-10 M79.2 F36D1.5 npr-22 C06E4.1 F35F11.2 agt-2 srd-69 K06C4.7 blos-1
pqn-31 dec-7 qars-1 JC8.4 sre-7 srt-52 Y45F10B.13 epg-9 tdc-1 E02H4.6 fbxa-56 T08G5.15 ttr-21 msrp-3 gtnt-40 R13H4.6 ceh-21 T09D3.8 emc-3 C54D10.9 acr-7 srd-51 grh-1 srx-51 mjl-1
Y23H5B.2 prel-1 nep-19 cutl-4 K06A5.2 K01A2.12 hpo-25 atfs-1 grd-1 pbs-7 T28H10.1 srj-29 ttll-15 C14E2.6 Y43F8C.15 C25D7.10 C41D11.9 D1086.6 fbxa-127 lect-2 nssp-91 cyp-37A1 clec-234 pugs-2 R119.3
B0034.7 C43E11.9 T24E12.11 T22F7.4 F36H12.3 T13F3.8 K08H2.10 Y43F8C.11 aldo-1 F10A3.11 osm-11 Y45G5AM.6 asp-3 ges-1 Y18D10A.23 F52D10.6 VF13D12L.3 cln-3.3 C06H5.12 T28A11.5 vab-10 Y46D2A.2 fipr-6 gldi-1 dpm-3
mip-1 acs-19 ttr-23 jamp-1 mig-1 D1005.5 Y4C6B.2 mel-11 sur-5 F56C11.3 T15B7.14 Y67D8C.2 F17B5.10 clec-48 F21D9.3 fbxa-23 K08H2.3 his-25 Y67D8C.1 hmg-11 T04F3.1 F17C11.4 K08F9.3 F23C8.7 Y54G2A.18
cepr-104.1 F32B6.4 Y47G6A.19 F54D12.2 tsp-21 C16A11.3 prk-1 ZK973.8 gcy-12 Y57G11B.3 K07A1.6 Y57A10A.14 R05G9.3 grl-23 pfkb-1.2 cam-1 pals-28 F53F1.3 C53D6.6 F11D5.5 gtnt-50 F17A9.4 ifta-2 mca-2 ral-1
F20D6.6 grk-1 pas-1 Y18D10A.21 ptp-3 K09C6.9 his-53 Y6B3B.7 ZK721.4 tyms-1 col-91 R07B7.2 ZK484.7 lurp-4 fbxb-47 urb-1 F26F12.2 W06B4.1 cest-30 T12A7.10 Y53F4A.2 bed-3 chl-1 Y6E2A.10 srt-74
mks-3 nspf-3 dml-1 nhr-176 lbp-6 Y113G7B.15 mrpl-45 F48D6.4 R09A1.3 clec-124 dmsr-11 Y48G1BM.7 otub-1 H03E18.1 cdh-4 C45G9.11 igdb-1 fbxa-153 ifas-3 grl-12 F26H11.4 affl-2 E02H1.5 col-7 nhr-249
hosl-1 nhr-42 C37H5.13 nlp-21 K03B4.8 srg-20 Y48A6B.10 dbd-12 fbxb-58 F22G12.3 srv-2 ppfr-4 srd-58 Y62H9A.2 nfya-1 ins-7 F55C9.3 Y95D11A.3 T20D4.9 clec-27 lmp-1 aex-1 ctsa-1.1 Y37H2A.18 F40A3.7
T23F2.3 nmad-1 nhr-276 F26F2.1 bnc-1 rpms-1 ins-33 mct-1 ZK185.2 F13A7.14 gadr-2 fbxc-50 mdt-22 agxt-1 sre-20 Y71F9AR.2 F32H2.8 pcp-5 hel-1 coq-6 C02F5.3 srd-63 acdh-2 htp-1 F10E9.2
F14D7.9 C13A2.10 ztf-26 srh-222 tax-4 unc-5 Y54E2A.8 R11A8.1 Y27F2A.10 comt-5 Y6E2A.1 zen-4 F26A1.8 clec-245 srh-239 arrd-21 gst-23 ego-1 ilys-5 hpo-31 C24A11.2 C10C5.5 clec-116 exc-15 brf-1
srh-282 F18C5.10 Y75B8A.8 srsx-27 F25G6.9 pqn-83 gad-2 eel-1 nhr-3 ZK353.3 png-1 orc-2 ztf-2 fbxa-116 cyp-42A1 col-101 H12D21.6 C25H3.14 oac-7 T08G11.2 flp-10 str-178 Y17G9B.11 F35F10.10 spp-22
his-51 srbc-65 Y48G10A.6 npp-11 K03B8.4 ipla-4 srw-2 cyp-13A10 metl-5 C25E10.11 K02E11.7 dlat-2 cnc-8 prp-31 ncr-1 mrps-6 Y92H12BL.1 ugt-37 H37A05.2 ZC262.4 nprt-1 zig-7 F33G12.7 exos-8 BAH-4
del-10 pst-1 ccz-1 papl-1 fbxb-7 C17E4.20 Y59C2A.1 cpn-3 T26F2.1 htrl-1 ZC239.15 nhr-149 Y57A10A.2 T14G12.6 F11D5.1 ttr-46 C08H9.18 figl-1 lido-4 dut-1 AH6.17 abu-13 rev-1 C32H11.3 K01A6.8
ZC250.4 cyp-33D3 F14D2.8 C33F10.8 C54F6.12 met-1 srd-70 str-140 noah-1 M01E5.4 gfrp-1 srh-15 ash-2 madf-3 F55A12.5 Y5F2A.4 spig-6 mans-1 eat-3 sipa-1 aagr-4 T28F3.9 mif-2 C03B1.10 flp-32
C07H6.9 pqn-72 Y37D8A.8 W06G6.12 msp-31 flp-27 elp-1 srh-178 sop-2 C17E7.9 Y39A3B.3 fbxa-91 rft-2 wago-1 rps-18 mak-1 cox-11 Y7A5A.9 hmg-1.2 phf-10 R10E4.6 fbxb-92 F36H5.13 F10A3.12 srx-21
nhr-6 T21C9.13 str-245 fbxa-133 srz-43 Y51H7C.9 F32G8.3 F30F8.9 F35E12.2 abu-6 spp-17 srab-22 sre-27 F22E12.3 xxxp-1 fhip-1 irk-1 F47D12.6 gldi-3 vha-17 C47F8.1 sng-1 spin-3 pars-1 Y27F2A.8
F43C11.1 brp-1 Y65B4BL.7 pck-1 oac-20 odr-10 F01D5.8 F53F4.7 txt-8 R02D5.3 cdc-25.4 C46A5.4 Y106G6H.13 W02H5.1 clec-115 apn-1 tat-2 gpa-14 ZK1127.12 tbc-9 F56A11.7 C34B4.2 fubl-2 C29F9.12 C18H7.13
egl-45 nyn-3 abf-5 vit-2 ZK892.3 C09G4.4 F19C7.4 sdz-38 nhr-217 rga-1 T06D4.6 C08E3.1 gck-3 F14B4.1 zgpa-1 F58G11.4 lem-3 clec-104 mxl-1 C24H12.12 rig-4 C18H7.1 col-71 gid-7 abf-4
teg-1 srg-17 K01D12.5 F21F8.5 srw-65 tsp-1 tag-65 str-74 C43D7.8 D1022.9 C04C3.4 nep-18 scd-1 C44C1.6 str-169 C35D6.4 W02H5.16 Y113G7B.12 let-502 zmp-5 tfg-1 gcy-21 nipi-3 R08H2.10 R09H3.2
F47B7.6 T22A3.6 ZC204.12 Y75B8A.44 C34B4.5 semo-1 lev-10 srh-123 F41D3.11 C24H11.2 nuc-1 K09F6.7 sri-6 fbxc-4 VM106R.1 sur-7 oac-52 rpl-32 alg-1 Y111B2A.9 ttr-49 Y37H2A.11 H12D21.3 vha-14 F41G4.7
T22C8.1 pfn-1 srd-45 F28E10.5 unc-86 pdl-1 ooc-3 epg-5 swsn-6 srh-25 cki-1 glr-1 R102.4 F02E9.5 srbc-36 C04E6.7 F17H10.2 W02B3.4 B0554.3 nhr-53 fbxa-20 W10G11.3 R02D5.4 somi-1 Y71F9B.14
oig-3 clec-66 fard-1 npr-39 Y54G2A.11 H14E04.2 row-1 ttr-6 ssu-2 pelo-1 T22D1.3 inx-20 F14F9.8 srg-19 F36D1.4 fan-1 T12A7.9 Y65B4BR.1 C50F4.8 vps-20 ttc-4 21ur-15319 nepr-1 W04H10.6 gfi-1
F22E5.11 nmat-2 rplp-1 trx-3 mihp-1 F59B2.8 C25E10.4 polh-1 asp-18 enol-1 F54B8.1 C25H3.7 dod-21 C29E4.15 oac-8 mtre-1 clec-194 fubl-1 cku-80 Y39B6A.25 clec-227 F33A8.7 srt-70 F31E3.6 wapl-1
T14B4.9 C44H9.6 M60.7 let-383 T20F5.7 chtb-2 appg-2 C15H11.10 D2096.6 cogc-1 elo-1 F18H3.4 sru-29 W09C2.7 hacl-1 mek-2 F32D8.4 spds-1 cutl-3 str-83 puf-5 egas-3 W03G11.4 inf-1 Y51A2D.18
spe-12 fipr-15 nssp-23 C52B9.8 rgl-1 ani-2 R03G8.4 lgc-56 Y73E7A.8 ufm-1 glr-6 R09D1.14 mbf-1 nmat-1 F41B4.1 lbp-8 inx-9 srz-97 syp-5 dct-15 F08G12.5 F36F2.7 T10H4.4 R12C12.8 Y57A10A.8
nhr-209 fbxa-181 aqp-7 T11F8.1 hex-4 egl-43 fipr-18 rbm-25 Y40H4A.2 gst-20 nssp-28 F11A5.6 nhr-82 E03H4.11 sgt-1 R08F11.7 Y97E10AL.1 Y41D4B.17 hpo-6 srv-13 mrpl-38 F08F3.6 F54D12.8 C18D4.8 tra-4
clec-185 srt-48 R02E4.2 EGAP2.2 B0546.5 oat-1 ZK524.4 pugs-1 srw-98 srh-240 C53D6.7 ZK1248.20 unc-47 asp-15 W06A11.4 acs-22 F41D3.8 F16G10.13 slx-1 rpl-42 sas-1 F07C4.11 spch-1 hsf-2 R53.4
T02H6.6 C17H12.6 Y73B6BL.44 str-114 F10E9.7 lgc-39 sra-9 C51E3.9 cyp-14A2 Y82E9BR.3 C05C12.6 F32B4.8 fbxb-96 F32H5.3 set-30 madf-10 sul-3 ceh-23 slc-25A51 mtcl-1 F41C3.8 C28H8.3 F02E11.3 unc-27 C10C5.3
sri-9 F58D5.8 Y43D4A.4 Y37E11B.9 K06A1.2 clec-18 C09F5.1 grl-10 F46F5.14 T14G8.4 lips-12 alh-4 ZK354.3 sra-12 C08F11.3 dbd-19 str-263 C55A1.6 his-35 klp-3 F35E8.10 F42G8.8 hch-1 stip-1 lbp-3
srsx-17 C06C3.9 F28G4.3 F38H4.16 fipr-20 lec-5 prp-4 sre-31 fcho-1 ins-22 sesn-1 K07G6.1 nhr-37 ugt-64 tmie-1 C15H7.3 F59F3.6 Y8A9A.3 gpdh-1 C04A11.5 B0281.4 nssp-66 B0281.5 prdm-14 H23N18.6
bas-1 C13G3.1 ceh-87 Y55F3AM.21 F12D9.2 cyp-13A5 gsy-1 oig-5 ekl-7 acy-3 emb-1 lgc-26 rha-2 F26F2.11 F02C12.1 lips-17 ugt-24 glit-1 F28A10.4 dph-1 Y72A10A.1 metl-1 ctbp-1 srbc-78 ugt-47
W06A11.1 btb-13 C04A11.2 grl-27 lin-10 C15C7.6 sdz-8 srt-56 R05C11.2 ptr-21 nceh-1 gtf-2E1 cox-14 Y111B2A.27 fbxb-39 let-653 syx-3 F42G10.1 F54D1.6 F42A10.6 C52E4.7 ZK896.1 damt-1 T28C12.2 cest-1.2
sru-17 B0302.2 str-267 M01G12.5 C03G5.14 gnrr-4 wwp-1 D1022.3 set-20 srt-36 gcy-5 T05F1.8 F59F5.5 K02F6.5 B0416.2 ttc-39B dct-8 C03B1.5 cest-15 R12A1.3 C24B9.3 srg-39 R09E10.13 clec-142 dbd-10
Y47D3A.13 C45B2.3 gst-42 ser-1 F48B9.1 col-9 srw-22 T26H8.4 prdx-3 C32D5.12 C40C9.3 C41H7.1 amx-2 F28G4.2 mtp-18 tram-1 unc-87 klp-20 ZC266.1 W01B6.5 ipgm-1 Y71H2AM.14 B0222.1 acdh-13 fbxb-102
F13E9.16 irld-40 nhr-152 ssq-3 nhr-167 dbd-11 gmap-3 add-1 M163.1 rif-1.2 T05A12.6 mcm-10 nuaf-5 twk-43 F45D3.2 srx-31 F35E12.10 ilys-3 C06G4.6 B0212.3 acdh-6 C17H12.10 Y53G8AR.9 F55G1.7 F52E1.3
ile-2 his-1 F13H6.5 R144.10 F25B5.5 nlp-13 T23B12.5 ugt-63 trpp-10 cdr-2 edg-1 fbxb-51 hsp-12.1 F56B3.9 ddx-10 F10E9.11 pmp-5 fbxb-57 F07H5.10 irx-1 H05O09.3 F56A4.4 Y38H6C.8 hsp-16.1 K02E7.6
nhr-2 ceh-79 F22E5.20 dhs-18 npp-12 K12H6.4 efn-4 nep-24 Y39A3B.7 gid-1 cutl-25 srh-30 srd-29 otub-3 sra-4 zfr-1 Y41D4A.6 srd-60 F59A1.15 tsct-1 fip-4 tag-297 elo-4 gst-31 rog-1
C08E8.2 Y45F10B.59 srx-65 gnrr-2 vit-6 ceh-18 CC8.1 ugt-51 ttx-3 nssp-77 F53A9.7 C55A6.6 hrg-14 pms-2 H28G03.2 F58A6.5 gras-1 iff-1 T26E4.18 ztf-11 ant-1.1 W02H5.10 T10G3.8 dro-1 srg-40
mdh-1 T28D9.12 nhr-155 Y87G2A.20 glt-4 T28A8.3 clr-1 T24C12.1 Y106G6H.9 ppm-2 elb-1 F22E5.2 ZC53.2 vha-5 folt-2 him-3 egl-30 srab-26 ZK1290.14 C47E8.11 H09F14.1 gpaa-1 Y69H2.10 nhr-153 clec-230
ZK1248.11 T25B9.2 hum-10 W01B6.4 K06B9.2 arcp-1 Y58A7A.3 Y110A7A.7 srh-55 acs-17 mdt-29 F53G12.13 F53B3.3 T02G5.14 gly-10 F59C12.4 idpp-1 T04C9.1 W06G6.21 F54G2.1 B0205.1 H20J04.1 sprr-2 math-47 rml-1
glam-5 cdk-11.2 set-19 C07A9.13 F20C5.6 srw-6 srh-109 clec-29 Y48G8AR.2 abt-4 str-240 fbxa-29 grl-2 zfp-1 aakb-1 F53B1.3 K02E10.4 E03H4.4 best-18 Y7A5A.20 M28.9 F58B6.1 dph-7 clec-229 F56C4.2
asp-12 msp-64 T20D4.15 zipt-7.2 F57B1.1 str-106 sri-24 F49D11.7 unc-98 W03G1.5 heri-1 trpl-4 ifc-1 sru-30 K10D3.8 gmeb-2 nhr-254 R09E10.6 C02H6.1 mnat-1 T20D4.19 ipla-3 K08C9.5 W09B7.2 sri-63
T13C5.2 pxmp-4 pqe-1 ZK616.61 col-170 ZK6.8 gtap-1 ndg-4 ZK1236.1 tsp-20 gln-1 F46F2.4 T15B12.2 T27F6.6 che-3 str-148 Y38H8A.12 F08A7.1 mod-5 C23H4.6 T23G4.2 bath-4 ceh-28 scav-3 fbxb-75
D2021.4 nhr-181 cah-4 chts-1 C50H2.7 cni-1 T26E3.8 F38H4.3 fat-4 ercc-1 F46G10.1 ant-1.2 irg-7 perm-5 ran-5 rfgp-1 Y45G5AM.9 R09A8.9 srh-185 wago-2 col-96 dph-2 pde-3 T23B3.1 fbxa-211
flh-1 K01D12.7 spig-20 wht-2 Y37A1A.3 sra-8 K10C2.7 Y57G11C.23 C13F10.6 tdpt-1 M01G12.7 Y43F8C.18 nlp-58 T05B4.12 sad-1 srb-16 H38K22.4 Y40H7A.10 Y102F5A.1 cpn-4 him-10 dsb-2 ceh-48 R13D11.10 puf-3
C28F5.4 pitr-3
